Gene list: Nephrocalcinosis
Species: Homo sapiens
Database: Harmonizome dataset CTD Gene-Disease Associations
Link: http://ctdbase.org/detail.go?type=disease&acc=MESH:D009397
Set type: disease
Association: gene-disease associations by manual literature curation
Measurement: association by literature curation

Genes (52):
PHEX SLC26A1 POMC TGFB1 REN PTH SPP1 CYP27B1 TNFSF11 S100G TRPV6 TNF TRPV5 IGFBP5 GC DDIT3 PTGS1 CALB1 TGM1 EIF4EBP1 SMIM14 LAMC2 TRPM6 ATF4 LEP
KIFAP3 BIRC5 PTGS2 KLF5 CDKN1B CXCL8 SLC22A7 VCAM1 ABCA1 PKP4 CASP8 CYP24A1 SLC22A11 IL6 BAD G0S2 VIM FGF23 HMOX1 FKBP1B XIAP IGF1 SLC22A13 ATP2A1 SLC22A9
TNFSF10 NOS3
